Disease: enhanced S-cone syndrome
Species: Rattus norvegicus
Database: Rat Genome Database disease ontology annotations
Description: A retinal disease that is characterized by early onset night blindness, hypersensitivity to blue light, and in some cases a more general retinal degeneration.
Identifier: DOID:0090059
Synonyms: clumped pigmentary retinal degeneration; ESCS; Favre hyaloideoretinal degeneration; Goldmann-Favre syndrome; retinoschisis with early hemeralopia
Parent terms: is a autosomal recessive disease; is a syndrome; is a retinal degeneration; is a Vision Disorders; is a Hereditary Eye Diseases
Child terms with annotated genes: enhanced S-cone syndrome 1 (1); enhanced S-cone syndrome 2 (1)
Evidence codes: ISO sequence orthology; ISS sequence or structural similarity

Genes annotated directly (3):
- Nr2e3 (nuclear receptor subfamily 2, group E, member 3): ISO from CTD; ISO from ClinVar PMID:10655056; ISS from MouseDO
- Prph2 (peripherin 2): ISO PMID:23650562
- Nrl (neural retina leucine zipper): ISO from ClinVar PMID:11694879; ISS from MouseDO
